Gene list: dat
Species: Homo sapiens
Database: Harmonizome dataset GeneRIF Biological Term Annotations
Set type: biological term
Association: gene-biological term associations from literature-supported statements describing functions of genes
Measurement: association by literature curation

Genes (27):
- AKT2 (AKT serine/threonine kinase 2)
- BDNF (brain derived neurotrophic factor)
- CAPN1 (calpain 1)
- CHRNA4 (cholinergic receptor nicotinic alpha 4 subunit)
- COMT (catechol-O-methyltransferase)
- DAOA (D-amino acid oxidase activator)
- DRD1 (dopamine receptor D1)
- DRD2 (dopamine receptor D2)
- DRD3 (dopamine receptor D3)
- DRD4 (dopamine receptor D4)
- DUSP6 (dual specificity phosphatase 6)
- FLOT1 (flotillin 1)
- IL1B (interleukin 1 beta)
- MAPK1 (mitogen-activated protein kinase 1)
- MAPK3 (mitogen-activated protein kinase 3)
- NEDD4 (NEDD4 E3 ubiquitin protein ligase)
- POT1 (protection of telomeres 1)
- PRKN (parkin RBR E3 ubiquitin protein ligase)
- RIT2 (Ras like without CAAX 2)
- SCAMP2 (secretory carrier membrane protein 2)
- SLC18A2 (solute carrier family 18 member A2)
- SLC6A2 (solute carrier family 6 member 2)
- SLC6A3 (solute carrier family 6 member 3)
- SLC6A4 (solute carrier family 6 member 4)
- SNCA (synuclein alpha)
- SYNGR3 (synaptogyrin 3)
- TERT (telomerase reverse transcriptase)
